Rubinstein-Taybi syndrome
Danio rerio, Alliance of Genome Resources disease annotations

A syndrome characterized by short stature, moderate to sever intellectual disability, distinctive facial features and broad thumbs and first toes.

Identifier: DOID:1933
Synonyms: broad thumb-hallux syndrome; broad thumbs and great toes, characteristic facies, and impaired intellectual development; broad thumbs and great toes, characteristic facies, and mental retardation; CREBBP-RELATED CONDITION; CREBBP-RELATED DISORDER; RSTS
Parent terms: is a autosomal dominant disease; is a chromosomal deletion syndrome; is a intellectual disability; is a dysostosis; is a Multiple Abnormalities; is a Craniofacial Abnormalities
Evidence codes: IEA electronic annotation

Associated genes (7):
- ep300b (EP300 lysine acetyltransferase b): implicated via orthology, IEA based on EP300 (Hsa), nej (Dme)
- ndel1a (nudE neurodevelopment protein 1-like 1a): implicated via orthology, IEA based on nudE (Dme)
- crebbpb (CREB binding lysine acetyltransferase b): implicated via orthology, IEA based on CREBBP (Hsa), Crebbp (Mmu), nej (Dme)
- ndel1b (nudE neurodevelopment protein 1-like 1b): implicated via orthology, IEA based on nudE (Dme)
- crebbpa (CREB binding lysine acetyltransferase a): implicated via orthology, IEA based on CREBBP (Hsa), Crebbp (Mmu), nej (Dme)
- nde1 (nudE neurodevelopment protein 1): implicated via orthology, IEA based on nudE (Dme)
- ep300a (EP300 lysine acetyltransferase a): implicated via orthology, IEA based on EP300 (Hsa), nej (Dme)
